Organism: Danio rerio
Source: ZFIN single-gene phenotypes, by affected structure or process
Aspect: biological process

Genes whose perturbation gives this phenotype (1):
- macf1a (microtubule actin crosslinking factor 1a): (process quality) macf1a<p6cv/p6cv> ZDB-PUB-100910-17

Phenotype: oocyte morphogenesis
The process in which the structures of an oocyte are generated and organized. This process occurs while the initially relatively unspecialized cell is acquiring the specialized features of an oocyte.
Identifier: GO:0048601
Synonyms: oocyte morphogenesis during differentiation
Parent terms: is a cell morphogenesis; is a developmental process involved in reproduction; part of oocyte development
